Organism: Mus musculus
Source: DIANA-TarBase v9

Targets supported by HITS-CLIP (4):
Peli1, Gltp, Prkdc, Snx18

Targets supported by qCLASH (1):
- Ptprc (protein tyrosine phosphatase receptor type C)

microRNA: mmu-miR-505-3p
